Curated Gene Ontology annotations of one organism
Evidence codes: IPI physical interaction; ISS sequence or structural similarity

host cell cytoplasm (cellular component, GO:0030430)
- rep (Replicase polyprotein 1ab): located in, ISS

cysteine-type deubiquitinase activity (molecular function, GO:0004843)
- 1a (Replicase polyprotein 1a): enables, ISS

identical protein binding (molecular function, GO:0042802)
- S (Spike glycoprotein): enables, IPI with UniProtKB:Q0ZME7 PMID:26935699

methyltransferase cap1 activity (molecular function, GO:0004483)
- rep: enables, ISS

sialate O-acetylesterase activity (molecular function, GO:0001681)
- HE (Hemagglutinin-esterase): enables, ISS

Organism: Human coronavirus HKU1 (isolate N5)
